microRNA set: UBE2I
Species: Homo sapiens
Database: miEAA, TransmiR Transcription factors precursor

microRNAs (1):
hsa-mir-200c
